GO term: 3'(2'),5'-bisphosphate nucleotidase activity
Species: Escherichia coli K-12
Database: Gene Ontology annotations
Description: Catalysis of the reaction: adenosine 3',5'-bisphosphate + H2O = adenosine 5'-phosphate + phosphate.
Identifier: GO:0008441
Synonyms: 3'(2'),5' bisphosphate nucleotidase activity
Parent terms: is a nucleotidase activity
Aspect: molecular function
Evidence codes: EXP inferred from experiment; IBA biological aspect of ancestor; IDA direct assay; IEA electronic annotation

Genes annotated directly (1):
- cysQ (3'(2'),5'-bisphosphate nucleotidase): enables, EXP PMID:10224133; IDA PMID:16682444; IEA; IBA
